nucleotide-sugar transmembrane transporter activity
Arabidopsis thaliana, Gene Ontology annotations

Enables the transfer of a nucleotide-sugar from one side of a membrane to the other. A nucleotide-sugar is any nucleotide in which the distal phosphoric residue of a nucleoside 5'-diphosphate is in glycosidic linkage with a monosaccharide or monosaccharide derivative.

Identifier: GO:0005338
Parent terms: is a organophosphate ester transmembrane transporter activity; is a nucleobase-containing compound transmembrane transporter activity; is a carbohydrate derivative transmembrane transporter activity
Child terms with annotated genes: pyrimidine nucleotide-sugar transmembrane transporter activity (23); purine nucleotide-sugar transmembrane transporter activity (5)
Aspect: molecular function
Evidence codes: IBA biological aspect of ancestor; IDA direct assay; IMP mutant phenotype; ISS sequence or structural similarity

Genes annotated directly (6):
- AT4G32272 (Nucleotide/sugar transporter family protein): enables, IDA PMID:30224661; IBA
- GONST4 (golgi nucleotide sugar transporter 4): enables, IBA
- AT2G14695 (UDP-N-acetylglucosamine/UDP-glucose/GDP-mannose transporter): enables, IBA
- GONST1 (golgi nucleotide sugar transporter 1): enables, ISS PMID:11595802
- NST-K1 (nucleotide sugar transporter-KT 1): enables, IDA PMID:16831428
- GONST3 (golgi nucleotide sugar transporter 3): enables, IMP PMID:30203879; IBA

Further genes annotated to more specific terms (23):
ALS3, AT1G06890, AT1G21070, AT1G34020, AT1G76670, AT1G77610, AT2G28315, AT2G30460, AT2G43240, AT4G09810, AT4G35335, AT5G41760, AT5G42420, AT5G55950, AT5G57100, AT5G65000, GONST2, GONST5, UTR1, UTR2, UTR3, UTR6, UTr7
